ATP metabolic process
Canis lupus familiaris, Gene Ontology annotations

The chemical reactions and pathways involving ATP, adenosine triphosphate, a universally important coenzyme and enzyme regulator.

Identifier: GO:0046034
Synonyms: ATP metabolism
Parent terms: is a nucleoside triphosphate metabolic process; is a purine ribonucleotide metabolic process; is a purine ribonucleoside triphosphate metabolic process
Child terms with annotated genes: glycolytic process (69); ATP biosynthetic process (71); ATP generation from poly-ADP-D-ribose (2)
Aspect: biological process
Evidence codes: IBA biological aspect of ancestor; IEA electronic annotation

Genes annotated directly (1):
- ENPP1 (ectonucleotide pyrophosphatase/phosphodiesterase 1): involved in, IBA; IEA

Genes annotated directly: involved in, IEA (17):
ABCC6, AK1, AK2, AK4, AK5, ATP1B1, ATP5F1A, ATP5F1B, ATP6V1A, ATP6V1B1, ATP6V1B2, CLPX, LOC119867101, MYH3, MYH8, NT5E, VCP

Further genes annotated to more specific terms (139):
- A0A8I3MA15
- A0A8I3MB71
- A0A8I3MEA4
- A0A8I3MKT0
- A0A8I3ML02
- A0A8I3MN01
- A0A8I3MNX6
- A0A8I3N0R2
- A0A8I3N1E7
- A0A8I3N318
- A0A8I3N362
- A0A8I3N486
- A0A8I3N496
- A0A8I3N5H2
- A0A8I3N5P6
- A0A8I3N6A4
- A0A8I3NBV4
- A0A8I3NMI0
- A0A8I3NQ83
- A0A8I3NQC7
- A0A8I3NSX3
- A0A8I3NTN5
- A0A8I3NUP2
- A0A8I3NYX1
- A0A8I3NZZ6
- A0A8I3P208
- A0A8I3P2H8
- A0A8I3P3A2
- A0A8I3P3Q2
- A0A8I3P4M1
- A0A8I3P5G0
- A0A8I3P6L0
- A0A8I3P771
- A0A8I3P7K9
- A0A8I3P8C1
- A0A8I3P8S6
- A0A8I3P9E7
- A0A8I3PC93
- A0A8I3PFP3
- A0A8I3PH64
- A0A8I3PHH5
- A0A8I3PM93
- A0A8I3PS87
- A0A8I3PUD1
- A0A8I3PXG0
- A0A8I3PYV1
- A0A8I3PZE8
- A0A8I3Q3L5
- A0A8I3Q3T4
- A0A8I3Q3V2
- A0A8I3Q7R7
- A0A8I3QA49
- A0A8I3QBL2
- A0A8I3QPR4
- A0A8I3RTP7
- A0A8I3RTT0
- A0A8I3RUK5
- A0A8I3RUV0
- A0A8I3RXW2
- A0A8I3RYY3
- A0A8I3RZC5
- A0A8I3RZX0
- A0A8I3S0H7
- A0A8I3S1H3
- A0A8I3S4V2
- A0A8I3S562
- A0A8I3S9R2
- A0A8I3SBB6
- ADPGK (ADP dependent glucokinase)
- ALDOA (aldolase, fructose-bisphosphate A)
- ALDOB (aldolase, fructose-bisphosphate B)
- ALDOC (aldolase, fructose-bisphosphate C)
- ATP5F1C (ATP synthase F1 subunit gamma)
- ATP5F1D (ATP synthase F1 subunit delta)
- ATP5F1E (ATP synthase F1 subunit epsilon)
- ATP5MC1 (ATP synthase membrane subunit c locus 1)
- ATP5MC2 (ATP synthase membrane subunit c locus 2)
- ATP5MC3 (ATP synthase membrane subunit c locus 3)
- ATP5ME (ATP synthase membrane subunit e)
- ATP5MG (ATP synthase membrane subunit g)
- ATP5PF (ATP synthase peripheral stalk subunit F6)
- ATP5PO (ATP synthase peripheral stalk subunit OSCP)
- ATP6 (ATP synthase F0 subunit 6)
- ATP8 (ATP synthase F0 subunit 8)
- BPGM (bisphosphoglycerate mutase)
- COX11 (cytochrome c oxidase copper chaperone COX11)
- E2RHH8
- ENO1 (enolase 1)
- ENO2 (enolase 2)
- ENO3 (enolase 3)
- ENO4 (enolase 4)
- GAPDH (glyceraldehyde-3-phosphate dehydrogenase)
- GAPDHS (glyceraldehyde-3-phosphate dehydrogenase, spermatogenic)
- GCK (glucokinase)
- GPI (glucose-6-phosphate isomerase)
- HK1 (hexokinase 1)
- HK2 (hexokinase 2)
- HK3 (hexokinase 3)
- HKDC1 (hexokinase domain containing 1)
- LOC100683222 (ATP synthase subunit e, mitochondrial-like)
- LOC100683724 (glyceraldehyde-3-phosphate dehydrogenase-like)
- LOC100685007 (ATP synthase F(0) complex subunit C3, mitochondrial-like)
- LOC100688969 (glyceraldehyde-3-phosphate dehydrogenase-like)
- LOC100855425 (ATP synthase subunit g, mitochondrial-like)
- LOC102151342 (ATP synthase subunit d, mitochondrial-like)
- LOC102151775 (glyceraldehyde-3-phosphate dehydrogenase-like)
- LOC102151856 (ATP synthase subunit f, mitochondrial)
- LOC102154094 (glyceraldehyde-3-phosphate dehydrogenase-like)
- LOC102154372 (ATP synthase F(0) complex subunit C2, mitochondrial-like)
- LOC102154486 (ATP synthase subunit g, mitochondrial-like)
- LOC102156885 (ATP synthase subunit g, mitochondrial-like)
- LOC106558049 (glyceraldehyde-3-phosphate dehydrogenase-like)
- LOC106558132 (glyceraldehyde-3-phosphate dehydrogenase-like)
- LOC106560188 (glyceraldehyde-3-phosphate dehydrogenase-like)
- LOC119866701 (ATP synthase subunit g, mitochondrial-like)
- LOC119872230 (ATP synthase F(0) complex subunit B1, mitochondrial)
- LOC119877479 (glyceraldehyde-3-phosphate dehydrogenase)
- LOC477441 (glyceraldehyde-3-phosphate dehydrogenase-like)
- LOC481849 (glyceraldehyde-3-phosphate dehydrogenase-like)
- LOC482600 (ATP synthase subunit d, mitochondrial-like)
- LOC608048 (ATP synthase subunit f, mitochondrial-like)
- LOC610725 (ATP synthase F(0) complex subunit C1, mitochondrial-like)
- MIMS2 (mitochondrial inner membrane scaffold 2)
- NMNAT1 (nicotinamide nucleotide adenylyltransferase 1)
- NUDT2 (nudix hydrolase 2)
- PARP1 (poly(ADP-ribose) polymerase 1)
- PFKL (phosphofructokinase, liver type)
- PFKM (phosphofructokinase, muscle)
- PFKP (phosphofructokinase, platelet)
- PGAM1 (phosphoglycerate mutase 1)
- PGAM2 (phosphoglycerate mutase 2)
- PGK1 (phosphoglycerate kinase 1)
- PGK2 (phosphoglycerate kinase 2)
- PKLR (pyruvate kinase L/R)
- PKM (pyruvate kinase M1/2)
- STOML2 (stomatin like 2)
- TGFB1 (transforming growth factor beta 1)
- TPI1 (triosephosphate isomerase 1)
- UCP2 (uncoupling protein 2)
